response to human chorionic gonadotropin
Mus musculus, Gene Ontology annotations

Any process that results in a change in state or activity of a cell or organism (in terms of movement, secretion, enzyme production, gene expression, etc.) as a result of a human chorionic gonadotropin stimulus.

Identifier: GO:0044752
Synonyms: response to human chorionic gonadotropin stimulus
Parent terms: is a response to gonadotropin
Child terms with annotated genes: cellular response to human chorionic gonadotropin stimulus (2)
Aspect: biological process
Evidence codes: IEA electronic annotation

Genes annotated directly (3):
- Gclm (glutamate-cysteine ligase, modifier subunit): involved in, IEA
- Gclc (glutamate-cysteine ligase, catalytic subunit): involved in, IEA
- Cyp51 (cytochrome P450, family 51): involved in, IEA

Further genes annotated to more specific terms (2):
- Edn1 (endothelin 1)
- Ednra (endothelin receptor type A)
